# PMC5013636-ncomms12601-s5.xlsx-SP1-Groups SP1

Organism: Homo sapiens
Source: Enrichr library Rummagene transcription factors
Set type: gene sets mined from supplementary tables of open-access papers
Resource: https://rummagene.com/

Genes (392):
COXFA4L2, ALG10B, SALL1, CKAP2L, AP3D1, TPD52L2, CAPNS1, MFNG, OGDHL, POLR3G, DNM1L, CSTF3, DHFR, JUP, INSRR, TOX2, NELL2, HMOX2, SPSB2, NDC1, FASLG, PLCB3, DYNC2I2, CYP24A1, PRKAB2,
TDRKH, TRIM27, HSPB1, CAD, DUSP7, ANP32A, AHCY, TMED9, CSE1L, CDK5R2, MRPL51, AMMECR1, TPBG, ANKRD13B, TSEN34, H4C15, RBFOX1, ITGA3, H4C8, ITGB1, VWA3B, SLC39A3, RNF34, CCT3, DLL3,
YWHAQ, TGDS, SKA1, H4C6, NRAS, RNF145, ADAM23, ATR, PLEC, KCNC3, DHFR2, CHTF18, NEIL3, PFN1, ATP8B3, NUDCD1, PRKACB, DENR, PRR11, POLR1G, WDR12, H4C16, INA, HMBS, YEATS2,
GSTP1, STX1A, TTF2, TRAPPC1, VPS72, ABCB10, PSMA5, ATF5, ETAA1, ADAMTSL5, MON1A, ST8SIA2, ING2, SMC4, SEZ6L2, NOSIP, EIF4G2, CCT7, KIF20B, MRPS17, ARPC5, KIF2C, H4C5, HOXD13, IGF2BP1,
COLGALT1, CENPN, GINS4, FKBP3, RPL36AL, SLC16A1, SHC1, HYOU1, ACTL6A, LTBR, MAPKAP1, E2F3, SLC6A11, NECTIN1, RCN2, H4C3, POLR2H, KTN1, SLCO5A1, SGIP1, TLX2, B4GALT2, KCTD5, LYPD1, H4C12,
MELK, STARD3NL, H4C2, COPS6, LRAT, ADAM10, H4C11, RALB, TNNT1, EYA4, SYT5, YWHAZ, AQP11, SLC6A15, FBXL19, TIPRL, RAB22A, BRIP1, DCTPP1, PSMD1, NPM3, CEP41, TRIM59, TAX1BP3, CDCP1,
ATP6V0E1, EAF2, TFAP4, ACTR2, PTPRH, SLC2A1, CPNE1, DSG2, REEP1, CDH3, PKP3, IL11, CNFN, PLK1, SLC7A1, XPR1, RPS19BP1, TUBA1C, HSPA8, SV2A, CRELD2, PHF23, PDIA6, CCDC88A, CALU,
PRDM13, SOX2, POC1A, PLSCR3, HOXB7, HTRA2, ASPHD1, FBN2, RANBP1, DDX39A, ENAH, HTR7, TRPC4, PAFAH1B3, MOSPD3, UBA6, NOL6, CDC37, ORC6, GORAB, NXT2, TBCB, POFUT4, MAFB, RNF8,
CHST11, NCOA5, H4C1, USP5, MGAT4B, PLK4, CCDC51, BTBD10, MAZ, CELSR3, CAND1, DRAP1, MMP14, GPR50, RHEBL1, SGO2, GNG4, TNFRSF12A, MCTS1, PIGW, NUP62, SLC17A9, RHCG, P3H4, RASGEF1A,
GDNF, RRBP1, WNT7A, HAUS1, ASCC3, SFR1, CDK1, ACTR5, GNA15, CCT2, MCU, ORC1, CALR, AP1S1, ITGA6, ICAM5, H4C13, VPS29, CEMIP, DSC2, VAX1, PDCD10, ZNF281, IPO13, SOX12,
GLO1, POLR3F, MOGS, KCNQ5, CENPH, PTPN6, SSR4, KCNK10, CNPY3, PTHLH, MRPS7, SH2D3C, CFL1, MTHFD1L, IMPDH1, TXN, WNT5A, SKA2, COA7, MORF4L2, NAGS, GLMN, JAG1, IER5L, PLS3,
SUPT20H, OSTC, LIMD2, CIAO2A, PDLIM7, MAPK6, ANLN, H4C4, EIF4G1, APLN, IGF2BP3, CALM1, SSX2IP, ALG10, ENTPD7, UCHL5, HDAC1, DPF1, RTN2, ATP13A2, RAB31, KLK8, P3H1, THSD1, HOXA1,
SLC7A8, YIPF1, TMPO, YARS1, STMN1, CDK5R1, TNFRSF21, HSPH1, ZMYM1, TAGLN2, RPL36A, DPP3, ARPC5L, PPP1CA, INTS7, MKKS, WNT10A, RHOG, SLC9A5, FBXL2, IFRD2, PAQR4, H4C9, RGS20, SANBR,
DERA, TEAD2, TFPI2, MTSS1, RNF2, SLC26A6, WDR44, CCNE1, JKAMP, RABGGTA, SHARPIN, SEC61G, HS3ST3B1, P2RY6, NTRK1, PRPSAP2, TCIRG1, BLM, PLPPR2, CDC25B, RELL2, AP2M1, KIFAP3, AUP1, MRPL17,
ATG5, ST8SIA4, TXNDC12, EXO1, PCGF1, NCAPD2, CDC25A, H4C14, DYNLL1, CHPF, RPS6KA4, PUS7L, GAPDH, ATRNL1, PPP4R4, GPC2, ANP32CP, PNPT1, HPS6, OIP5, SNAPC2, NUSAP1, MCM7, TCEANC2, CAP1,
RGS17, FLYWCH2, SLC38A1, FHOD1, ADAMTS2, CA10, RAB10, ARTN, GABRD, SLC2A6, GPR180, TMEM54, CDCA3, JPT1, CYB5R4, TIMELESS, TOP2A

Study: PMC5013636
